# positive regulation of cytoskeleton organization (GO:0051495)

Organism: Mus musculus
Source: miEAA, GO Annotations indirect mature

microRNAs (13):
- mmu-miR-1195
- mmu-miR-1199-5p
- mmu-miR-136-5p
- mmu-miR-149-5p
- mmu-miR-181a-5p
- mmu-miR-1896
- mmu-miR-19b-3p
- mmu-miR-216b-5p
- mmu-miR-24-3p
- mmu-miR-3089-5p
- mmu-miR-324-3p
- mmu-miR-340-5p
- mmu-miR-5135
